Respiratory syncytial virus protein N (RSV N)
Therapeutic Target Database, clinical trial target

Gene: RSV N
Synonyms: RSV Protein N; RSV Nucleoprotein; RSV Nucleocapsid protein; N
Class: Paramyxoviruses nucleocapsid
Function: Encapsidates the genome, protecting it from nucleases. The nucleocapsid (NC) has a helical structure. The encapsidated genomic RNA is termed the NC and serves as template for transcription and replication. During replication, encapsidation by protein N is coupled to RNA synthesis and all replicative products are resistant to nucleases.

Drugs by highest clinical status
Phase 2: RSV-604 (inhibitor); EDP-938
